Organism: Homo sapiens
Source: Probes & Drugs

Targets (4):
- AMPC: biochemical pActivity 6.0
- MAOA (monoamine oxidase A): biochemical pActivity 8.05
- MAOB (monoamine oxidase B): biochemical pActivity 4.39
- XDH (xanthine dehydrogenase): biochemical pActivity 4.21

Compound: PD081949
